positive regulation of vascular associated smooth muscle cell apoptotic process
Bos taurus, Gene Ontology annotations

Any process that activates or increases the frequency, rate or extent of vascular associated smooth muscle cell apoptotic process.

Identifier: GO:1905461
Synonyms: positive regulation of vascular smooth muscle cell apoptotic process; positive regulation of VSMC apoptotic process; up regulation of vascular associated smooth muscle cell apoptotic process; up regulation of vascular smooth muscle cell apoptotic process; up regulation of VSMC apoptotic process; up-regulation of vascular associated smooth muscle cell apoptotic process
Parent terms: is a positive regulation of smooth muscle cell apoptotic process; is a regulation of vascular associated smooth muscle cell apoptotic process
Regulates: positively regulates vascular associated smooth muscle cell apoptotic process
Aspect: biological process
Evidence codes: IEA electronic annotation

Genes annotated directly (1):
- E2F3 (E2F transcription factor 3): involved in, IEA
